Organism: Homo sapiens
Source: miEAA, NPInter mature

microRNAs (41):
- hsa-miR-32-3p
- hsa-miR-29b-2-5p
- hsa-miR-557
- hsa-miR-498-5p
- hsa-miR-298
- hsa-miR-29c-3p
- hsa-miR-212-3p
- hsa-miR-125b-2-3p
- hsa-miR-217-5p
- hsa-miR-19a-3p
- hsa-miR-512-3p
- hsa-miR-29a-3p
- hsa-miR-549a-3p
- hsa-miR-33b-3p
- hsa-miR-19b-1-5p
- hsa-miR-584-5p
- hsa-miR-450b-3p
- hsa-miR-4266
- hsa-miR-3179
- hsa-miR-579-3p
- hsa-miR-590-3p
- hsa-miR-202-3p
- hsa-miR-138-2-3p
- hsa-miR-634
- hsa-miR-545-3p
- hsa-miR-3118
- hsa-miR-891b
- hsa-miR-33a-3p
- hsa-miR-2052
- hsa-miR-507
- hsa-miR-19b-2-5p
- hsa-miR-526b-3p
- hsa-miR-134-5p
- hsa-miR-1226-3p
- hsa-miR-126-3p
- hsa-miR-562
- hsa-miR-466
- hsa-miR-3173-3p
- hsa-miR-3169
- hsa-miR-485-3p
- hsa-miR-1244

microRNA set: EIF3J
